Organism: Homo sapiens
Source: DGIdb

Targets (5):
- CHRM5 (cholinergic receptor muscarinic 5): agonist; GuideToPharmacology
- CHRM4 (cholinergic receptor muscarinic 4): agonist; GuideToPharmacology
- CHRM3 (cholinergic receptor muscarinic 3): agonist; GuideToPharmacology
- CHRM1 (cholinergic receptor muscarinic 1): agonist; GuideToPharmacology
- CHRM2 (cholinergic receptor muscarinic 2): agonist; GuideToPharmacology

Compound: NNC 11-1314
